# detection of muscle stretch

Organism: Canis lupus familiaris
Source: Gene Ontology annotations
Aspect: biological process
Evidence codes: IEA electronic annotation

The series of events by which a muscle stretch stimulus is received by a cell and converted into a molecular signal.

Genes annotated directly (3):
- CAV3 (caveolin 3): involved in, IEA
- CSRP3 (cysteine and glycine rich protein 3): involved in, IEA
- TCAP (titin-cap): involved in, IEA

Identifier: GO:0035995
Parent terms: is a response to muscle stretch; is a detection of mechanical stimulus
